# hereditary spastic paraplegia 39

Organism: Rattus norvegicus
Source: Alliance of Genome Resources disease annotations
Evidence codes: IEA electronic annotation

A hereditary spastic paraplegia that has material basis in mutation in the PNPLA6 gene on chromosome 19p13.

Associated genes (1):
- Pnpla6 (patatin like domain 6, lysophospholipase): implicated via orthology, IEA based on PNPLA6 (Hsa)

Identifier: DOID:0110790
Synonyms: autosomal recessive spastic paraplegia 39; autosomal recessive spastic paraplegia type 39; NTEMND; NTE-related motor neuron disorder; spastic paraplegia 39; spastic paraplegia due to neuropathy target esterase mutation
Parent terms: is a autosomal recessive disease; is a hereditary spastic paraplegia
